Relations of Homo sapiens JMJD7-PLA2G4B in curated interaction databases, through Pathway Commons

JMJD7-PLA2G4B interacts with TOP3B (BioGRID) [PMID 35748872].